Organism: Xenopus laevis
Source: Xenbase phenotype annotations

Genes whose perturbation gives this phenotype (2):
- shh.L (sonic hedgehog L homeolog): mRNA injection PMID:21276789
- shh.S (sonic hedgehog S homeolog): mRNA injection PMID:21276789

Phenotype: abnormal development of alimentary system
An abnormal development of the alimentary system.
Identifier: XPO:0131927
